Organism: Rattus norvegicus
Source: Rat Genome Database disease ontology annotations
Evidence codes: IEP expression pattern; ISO sequence orthology

Genes annotated directly (4):
- Cd86 (CD86 molecule): IEP PMID:19907296
- Igf1 (insulin-like growth factor 1): ISO from CTD PMID:12824234
- Tac1 (tachykinin, precursor 1): ISO from CTD PMID:12824234
- Zfp469 (zinc finger protein 469): ISO from CTD PMID:18452888

Further genes annotated to more specific terms (226):
Dab1, Vip, Ccr5, Ptpn11, Pitrm1, Sack1h, Tgfbi, Cx3cr1, Mcoln1, Clec7a, Prpf8, Pus7, Arl2, Cebpb, Adss1, Fat4, Commd8, Cc2d2a, Cd36, Galns, Adamts17, Col11a1, Cdkn1a, Icam1, Il17b,
Set, Vegfa, Loxhd1, Kdr, Ppp3cc, Atm, Cat, Ugp2, Map3k7, Ogg1, Sema4a, Tslp, Col4a1, Il21, Apoe, Agt, Scaper, Kir3dl1, Crlf2, Pon1, Serpinf1, Elovl4, Stat4, RT1-CE13, Col5a3,
Bmp4, Fga, Maf, C3, Nfix, Gstm1, Muc5ac, Neurog1, Rnasel, Nbeal2, Eln, Tp53, Cd274, Chst6, Aldh3a1, Ifnb1, Gja8, Tsc1, Jag1, Tcf4, Caprin2, Eml6, Kmt2d, Elp4, Lrp6,
Tnf, Eif2ak2, Fndc3b, Dcn, Il1rn, Slc4a11, Il1a, Rbp4, Ryr1, Il18, Pikfyve, Sparcl1, Pycr1, Gsn, Pxdn, Xylt2, Pitx3, Flt1, Ccr3, Col17a1, Cacna1c, Tuba3b, Scn8a, Kera, Ephb2,
Glb1, Tlr9, Col7a1, Mug6, Grcc10, Tlr2, Bcor, Kmt2a, Vegfc, Il10, Col5a2, Arsb, Ift140, Pparg, Muc4, Tp63, Cyp4v3, Chrdl1, Il1b, Pecam1, Prdm5, Ptch1, Notch1, Col8a2, Tacstd2,
Foxe3, Zfhx4, Grhl2, Ccl2, Ovol2, Col1a1, Aldh18a1, Abca4, Itgav, Rad54l, Mmp14, Adamts18, Ddr2, Vsx1, Mir122, Mmp2, Ppip5k2, Plod1, Muc16, Nlrp3, Tead1, Vangl1, Rab5c, Dab2ip, Fas,
Pex1, Hgf, Itpr1, Cd4, Ly96, Mir184, Trem1, Zeb1, B3glct, Ucma, Foxc1, Ldlr, Foxo1, Myd88, Prdx3, Eya1, Frem1, Ildr1, Cntf, Cxcr3, Afg3l2, Homer3, Dop1b, Tlr4, Bdnf,
Wt1, Th, Clu, Myoc, Ngf, Fgf2, Arhgap35, Rarg, Ccl20, Ubiad1, Pik3cg, Il17a, Plcb3, Bcl2l2, Ccr6, Oca2, Nrtn, Agbl1, Tnfaip6, Ptk6, Il23a, Pitx2, Ltbp2, Asxl1, Asah1,
Slc4a4, Krt12, Nf1, Fat1, Skp1, Hmgn2, Cyp1b1, Fbn1, Tsc22d2, Pax6, Nfatc3, Efnb1, Agtr1a, Tlr5, Flg, Slc2a10, Igf1r, Gjb2, Mmp9, Ap1b1, Ifng, Tbcd, Il1r1, Ccr2, Braf,
Il6

Disease: corneal disease
An eye disease that affects the cornea, which is the transparent surface of the eye that assists in light refraction.
Identifier: DOID:10124
Synonyms: corneal diseases
Parent terms: is a eye disease
Child terms with annotated genes: pterygium (21); sclerocornea (34); cornea plana (1); megalocornea (10); ring dermoid of cornea (1); keratoconus (48); corneal edema (1); trachoma (5); corneal neovascularization (21); corneal degeneration (3); corneal dystrophy (41); keratitis (68); Microspherophakia (3); Corneal Graft Rejection (4); Cataract Microcornea Syndrome (2); Corneal Injuries (3); Brittle Cornea Syndrome (2); CRANIAL DYSINNERVATION DISORDER, CONGENITAL, WITH ABSENT CORNEAL REFLEX AND DEVELOPMENTAL DELAY (1); Corneal Opacity (41); Microcornea, Rod-Cone Dystrophy, Cataract, and Posterior Staphyloma 1 (1)
